Organism: Danio rerio
Source: Gene Ontology annotations
Aspect: biological process
Evidence codes: IBA biological aspect of ancestor

Genes annotated directly (2):
- ap2m1a (adaptor related protein complex 2 subunit mu 1a): involved in, IBA
- ap2m1b (adaptor related protein complex 2 subunit mu 1b): involved in, IBA

GO term: postsynaptic neurotransmitter receptor internalization
A receptor-mediated endocytosis process that results in the internalization of a neurotransmitter receptor from the postsynaptic membrane endocytic zone into an endocytic vesicle.
Identifier: GO:0098884
Synonyms: postsynaptic neurotransmitter receptor endocytosis
Parent terms: is a vesicle-mediated transport in synapse; is a regulation of postsynaptic membrane neurotransmitter receptor levels; is a neurotransmitter receptor internalization; is a postsynaptic endocytosis
